# small molecule metabolic process

Organism: Caenorhabditis elegans
Source: Gene Ontology annotations
Aspect: biological process
Further genes annotated only to more specific terms: 626
Evidence codes: IDA direct assay

The chemical reactions and pathways involving small molecules, any low molecular weight, monomeric, non-encoded molecule.

Genes annotated directly (1):
- cah-4 (Alpha-carbonic anhydrase domain-containing protein): involved in, IDA PMID:18640159; IDA PMID:19186056; IDA PMID:19201197

Identifier: GO:0044281
Synonyms: small molecule metabolism
Parent terms: is a metabolic process
Child terms with annotated genes: monosaccharide metabolic process (39); alcohol metabolic process (60); one-carbon metabolic process (9); vitamin metabolic process (5); oxoacid metabolic process (336); small molecule catabolic process (178); small molecule biosynthetic process (150); formaldehyde metabolic process (2); nucleobase-containing small molecule metabolic process (274)
